Organism: Homo sapiens
Source: ChEA3, GTEx co-expression library
Content: the 300 genes whose expression follows the factor's most closely across GTEx samples

Co-expressed genes (300):
PPP1R1A, C19orf12, UBE2QL1, ACYP2, SNRNP25, MECR, RTN2, SCN1B, CPNE4, CHRNA2, CNTFR, KLK4, FKBP3, HOXB13, NEURL1, SLC45A3, EEF1A2, ANKRD46, NGRN, VPS4A, BIN1, UBE2D4, DGCR6, SLC29A4, MRPL41,
RNF157, FZD9, SDHAF4, REX1BD, RFPL2, XTBD1, PPP1R3F, MAPRE3, TTC7B, ZNF771, CEBPA-DT, MAPK12, NKIRAS1, CLCN4, KLKP1, SLC29A2, ISCA1, TUSC2, PDE11A, STK25, STUB1, CACNB1, YWHAG, ATP10D, PEX11A,
BTBD6, SNAPC5, PPP3CB, LINC01926, DUSP26, SUCLA2, LIN7B, RBFOX1, GPD1, LINC01563, BLCAP, PEX19, C22orf39, NDUFC2, SNRNP27, ADCY2, CIPC, ANO7, PARK7, ZNF423, CD99L2, SCN4A, NDUFA7, P2RX6, LTAP1,
ACP3, UQCC6, KLHL22, NKX3-1, SLC7A10, LAMP1, USE1, AP3S2, MAPT, WASF2, ABHD14A, STAU2, KIF1B, FAM47E, FBXL17, CDK16, ST3GAL3, KLK2, DBNDD1, RNF41, ANKRD13A, PKIA, PINK1, SCHIP1, PAK1IP1,
NDUFB9, KCNJ11, CAP2, GTF3C6, COA6, ENDOG, SLC8A3, PFKFB1, HDDC2, PRXL2A, TATDN3, NXNL1, COX14, PGM1, MYPOP, LINC01003, NFU1, SMDT1, RAB6D, SPRYD7, RNFT1-DT, TERF2, SS18, NDUFA2, PRKN,
B3GALT1, TMEM38A, FDX2, AMIGO1, IQGAP1, PTGES2, LSAMP-AS1, LBX1, FAM78B, POTEG, VBP1, TMEFF2, PCMT1, VTI1B, LINC01963, UROS, IQSEC2, UQCR10, SNHG33, HINT3, DIS3L, LINC00515, C15orf61, SHISA4, POTEH,
IMMP1L, ZYG11B, MTLN, SSU72, RABL6, PFN2, LRRC20, JSRP1, APOO, ATPAF1, MLST8, RPP25L, BTBD1, RNPS1, CCDC43, CACNA2D1, LAGE3, BRWD3, ZNF358, ZNF32, TARS3, SFT2D2, CEBPZOS, LIPE-AS1, NDUFAF8,
WDR1, FNDC5, MRPS17, NDUFA5, DOK5, PFDN2, NOTCH2, TUBA8, TSPYL1, BMERB1, PDHX, COQ8A, FXR2, NABP2, SYN2, LINC02043, FTCDNL1, ZFC3H1, MKKS, GADD45GIP1, MAPK7, KLK3, NEFH, ACACB, PLA2G4C,
BABAM1, MRPS28, LYRM7, RYR1, MAPK11, MR1, ERI3, TFPT, CMC2, METTL26, SYT7, ASPNAT, SPDEF, ERAL1, SLITRK4, GCSH, NIPSNAP2, RAPSN, DMAC1, CDK12, PRSS56, POPDC3, DDN, ANKRD39, MRPL57,
SMIM20, TMEM160, PFKM, KDM5A, RAD23A, NTPCR, AQP7, SLC30A4, STOML1, TTC9B, ABCD2, ELP3, CHRM1, NDUFS3, PHKG1, WSB2, NUDCD3, STAC3, ACHE, ABLIM2, TLN2, UPK3A, ILRUN, TRIM72, MYL6B,
LRP3, UCN, TAF12-DT, NDUFS7, TMOD4, ZNF579, DNAJC19, RDH11, STAT6, PYGM, LINGO4, DVL1, CHRNB1, LRP1B, FEM1A, MRLN, SBK1, JPH1, CCDC92, NIPSNAP3B, MYOZ1, OSBPL1A, NDUFAF6, NCBP2AS2, ALDH1L1-AS2,
POLR2I, NDUFA3, PROB1, ASB8, AQR, SPTB, PIN1, SNU13, NAA38, PDK2, GPS1, ZSCAN16-AS1, CCDC106, SLC33A2, SLC25A33, NUDT3, RPS6KL1, ANKRD23, RBM18, PABPC1L2A, OPTN, CACNG6, RABEP1, PELI3, SIX1

Transcription factor: MESP1 (mesoderm posterior bHLH transcription factor 1)
